Organism: Bos taurus
Source: Gene Ontology annotations
Aspect: cellular component
Evidence codes: IEA electronic annotation

Genes annotated directly (1):
- ENG (endoglin): located in, IEA

GO term: endothelial microparticle
A blood microparticle that is derived from, and contains membrane receptors as well as other proteins characteristic of, an endothelial cell.
Identifier: GO:0072563
Parent terms: is a blood microparticle
